bronchomalacia
Homo sapiens, Harmonizome dataset HPO Gene-Disease Associations

Link: http://compbio.charite.de/hpoweb/showterm?id=HP:0002780
Set type: phenotype
Association: gene-phenotype associations by mapping disease genes to disease phenotypes
Measurement: association by data aggregation

Genes (10):
IDS, HRAS, EHMT1, LTBP4, ORC4, FLNB, FGFR1, FGFR2, SOX9, POR
